Organism: Homo sapiens
Source: Harmonizome dataset CTD Gene-Chemical Interactions
Set type: chemical
Association: gene-chemical associations by manual literature curation
Measurement: association by literature curation

Genes (95):
- ACTA2 (actin alpha 2, smooth muscle)
- ACTG2 (actin gamma 2, smooth muscle)
- AGER (advanced glycosylation end-product specific receptor)
- AKR1B1 (aldo-keto reductase family 1 member B)
- AKR1B10 (aldo-keto reductase family 1 member B10)
- AKT1 (AKT serine/threonine kinase 1)
- ALB (albumin)
- AOX1 (aldehyde oxidase 1)
- APOD (apolipoprotein D)
- APP (amyloid beta precursor protein)
- BAX (BCL2 associated X, apoptosis regulator)
- BCL2 (BCL2 apoptosis regulator)
- CASP3 (caspase 3)
- CAT (catalase)
- CCL2 (C-C motif chemokine ligand 2)
- CD44 (CD44 molecule (IN blood group))
- CRABP2 (cellular retinoic acid binding protein 2)
- CREB1 (cAMP responsive element binding protein 1)
- CTNNB1 (catenin beta 1)
- CYCS (cytochrome c, somatic)
- CYP1A1 (cytochrome P450 family 1 subfamily A member 1)
- CYP1B1 (cytochrome P450 family 1 subfamily B member 1)
- CYP26A1 (cytochrome P450 family 26 subfamily A member 1)
- CYP4A11 (cytochrome P450 family 4 subfamily A member 11)
- DGAT1 (diacylglycerol O-acyltransferase 1)
- DHRS3 (dehydrogenase/reductase 3)
- DHRS9 (dehydrogenase/reductase 9)
- DRD2 (dopamine receptor D2)
- EPO (erythropoietin)
- FN1 (fibronectin 1)
- FNTA (farnesyltransferase, CAAX box, subunit alpha)
- FNTB (farnesyltransferase, CAAX box, subunit beta)
- FOXA2 (forkhead box A2)
- GH1 (growth hormone 1)
- GNAI1 (G protein subunit alpha i1)
- GNAI2 (G protein subunit alpha i2)
- GPT (glutamic--pyruvic transaminase)
- GPX1 (glutathione peroxidase 1)
- GRHL3 (grainyhead like transcription factor 3)
- GSTP1 (glutathione S-transferase pi 1)
- H3-4 (H3.4 histone, cluster member)
- IFNG (interferon gamma)
- IL1B (interleukin 1 beta)
- IL4 (interleukin 4)
- INHBA (inhibin subunit beta A)
- ITGA3 (integrin subunit alpha 3)
- ITGB1 (integrin subunit beta 1)
- JAK2 (Janus kinase 2)
- LEP (leptin)
- LRAT (lecithin retinol acyltransferase)
- LRP2 (LDL receptor related protein 2)
- MAP2K1 (mitogen-activated protein kinase kinase 1)
- MAP2K2 (mitogen-activated protein kinase kinase 2)
- MAPK1 (mitogen-activated protein kinase 1)
- MAPK3 (mitogen-activated protein kinase 3)
- MBL2 (mannose binding lectin 2)
- NCOA1 (nuclear receptor coactivator 1)
- NKX2-1 (NK2 homeobox 1)
- NPY1R (neuropeptide Y receptor Y1)
- OPRM1 (opioid receptor mu 1)
- POMC (proopiomelanocortin)
- PPARA (peroxisome proliferator activated receptor alpha)
- PPARGC1A (PPARG coactivator 1 alpha)
- PTGDS (prostaglandin D2 synthase)
- PTPN6 (protein tyrosine phosphatase non-receptor type 6)
- RARA (retinoic acid receptor alpha)
- RARG (retinoic acid receptor gamma)
- RBP1 (retinol binding protein 1)
- RBP4 (retinol binding protein 4)
- RDH10 (retinol dehydrogenase 10)
- RDH11 (retinol dehydrogenase 11)
- RDH12 (retinol dehydrogenase 12)
- RDH5 (retinol dehydrogenase 5)
- RHOB (ras homolog family member B)
- RPE65 (retinoid isomerohydrolase RPE65)
- RXRA (retinoid X receptor alpha)
- RXRG (retinoid X receptor gamma)
- SDR16C5 (short chain dehydrogenase/reductase family 16C member 5)
- SFTPB (surfactant protein B)
- SFTPC (surfactant protein C)
- SLC1A2 (solute carrier family 1 member 2)
- SLC30A1 (solute carrier family 30 member 1)
- SLC30A4 (solute carrier family 30 member 4)
- SNCA (synuclein alpha)
- SNCB (synuclein beta)
- SOD1 (superoxide dismutase 1)
- SOD2 (superoxide dismutase 2)
- SRC (SRC proto-oncogene, non-receptor tyrosine kinase)
- SST (somatostatin)
- STAT3 (signal transducer and activator of transcription 3)
- STAT5A (signal transducer and activator of transcription 5A)
- STRA6 (signaling receptor and transporter of retinol STRA6)
- TFRC (transferrin receptor)
- TNF (tumor necrosis factor)
- TTR (transthyretin)

Set: Vitamin A
A group of fat-soluble retinoids produced via metabolism of provitamin A carotenoids. Vitamin A is involved in immune function, vision, reproduction, and cellular communication. (Chemical Entities of Biological Interest Ontology, CHEBI_12777)
Link: http://ctdbase.org/detail.go?type=chem&acc=D014801
